Organism: Saccharomyces cerevisiae S288C
Source: Gene Ontology annotations
Aspect: biological process
Evidence codes: IDA direct assay

Genes annotated directly (2):
- MNL1: involved in, IDA PMID:21700223
- PDI1 (protein disulfide isomerase PDI1): involved in, IDA PMID:21700223

GO term: protein alpha-1,2-demannosylation
The removal of one or more alpha 1,2-linked mannose residues from a mannosylated protein.
Identifier: GO:0036508
Parent terms: is a protein demannosylation
Child terms with annotated genes: endoplasmic reticulum mannose trimming (1); mannose trimming involved in glycoprotein ERAD pathway (2)
